MP:0005092 decreased double-positive T cell number
Mus musculus, Enrichr library MGI Mammalian Phenotype 2017

Set type: genes associated with a phenotype

Genes (97):
Dsg3 Pla2g6 Nfatc1 Pnp Ptcra Dnajc11 Cd8a Kmt2e Cdk6 Bmi1 Mdm2 Cd40lg Slc39a3 Spi1 Mtor Cxcr4 E2f1 Hax1 Ncaph2 Cbfb Foxp3 Rnf8 Rhoh Bcl2l11 Ccnd3
Cd79a Tle4 Rag2 Cux1 Zeb1 Was Rorc Tcrb Bhlhe40 Msi2 Pax1 St14 Il6st Sirt6 Phf20 Prkdc Nckap1l Dnmt3b Stk17b Ptprc Aff1 Traf2 Rela E2f4 Nfkbia
Nlk Twsg1 Fos Kitl Il2rb Il2rg Cd4 Prkch Il7r Ccr9 Il2 Tcf12 Dck Ruvbl2 Cd247 Nfkb2 Atm Ctsd Cd3e Zbtb1 Vav1 Polg Psme3 Traf3 Cd5
Lcp2 Sash3 Lat Foxn1 Ewsr1 Bcl2 Arid5b Cacnb4 Tdp2 Lck Lig4 Tcra Rag1 Hivep3 Ikzf1 Tcf3 Col10a1 Lama2 Sgpl1 Bcl11b Bcl10 Ptpn2
